macrophage colony-stimulating factor receptor activity
Macaca mulatta, Gene Ontology annotations

Combining with macrophage colony-stimulating factor (M-CSF) receptor ligand and transmitting the signal from one side of the membrane to the other to initiate a change in cell activity by catalysis of the reaction: ATP + a protein-L-tyrosine = ADP + a protein-L-tyrosine phosphate.

Identifier: GO:0005011
Synonyms: M-CSF receptor activity; macrophage colony stimulating factor receptor activity
Parent terms: is a transmembrane receptor protein tyrosine kinase activity
Aspect: molecular function
Evidence codes: IBA biological aspect of ancestor; IEA electronic annotation

Genes annotated directly (1):
- CSF1R (colony stimulating factor 1 receptor): enables, IBA; IEA
